phagophore assembly site
Candida tropicalis MYA-3404, Gene Ontology annotations

Punctate structures proximal to the endoplasmic reticulum which are the sites where the Atg machinery assembles upon autophagy induction.

Identifier: GO:0000407
Synonyms: PAS
Parent terms: is a cellular anatomical structure; part of cytoplasm
Aspect: cellular component
Evidence codes: IEA electronic annotation

Genes annotated directly (1):
- ATG1 (serine/threonine protein kinase): located in, IEA
